RUNX3 regulates p14-ARF
Homo sapiens, miEAA, miRPathDB Reactome mature

microRNAs (28):
hsa-miR-143-3p, hsa-miR-146a-5p, hsa-miR-615-3p, hsa-miR-6887-5p, hsa-miR-155-5p, hsa-miR-200c-3p, hsa-let-7g-5p, hsa-miR-429, hsa-miR-9-5p, hsa-miR-365a-3p, hsa-miR-152-3p, hsa-miR-193a-3p, hsa-miR-200b-3p, hsa-miR-224-5p, hsa-miR-29b-3p, hsa-miR-448, hsa-miR-140-5p, hsa-miR-92a-3p, hsa-miR-106a-5p, hsa-miR-675-5p, hsa-miR-6835-5p, hsa-miR-6795-5p, hsa-miR-892b, hsa-miR-574-3p, hsa-miR-27a-3p,
hsa-miR-30a-3p, hsa-miR-206, hsa-miR-6885-3p
